Phenotype: slow muscle cell
Organism: Danio rerio
Source: ZFIN single-gene phenotypes, by affected structure or process
Aspect: zebrafish anatomy
A muscle cell that is small, darkly colored, with high lipid and mitochondrial content.
Identifier: ZFA:0009116
Synonyms: red muscle cell; slow muscle fiber
Parent terms: is a skeletal muscle cell
Child terms with annotated genes: slow muscle cell somite 7 (1)

Genes whose perturbation gives this phenotype (101):
- ptch1 (patched 1): (mislocalised) WT + MO1-ptch1 ZDB-PUB-030714-4; (increased amount) WT + MO1-ptch1 ZDB-PUB-030714-4
- selenon (selenoprotein N): (decreased amount) WT + MO5-selenon + MO6-selenon ZDB-PUB-080826-31
- dnm1a (dynamin 1a): (spatial pattern) AB + MO2-dnm1a + MO4-tp53 ZDB-PUB-230410-43; (spatial pattern) AB + MO1-dnm1a + MO4-tp53 ZDB-PUB-230410-43
- meox1 (mesenchyme homeobox 1): (mislocalised) meox1<tm26/tm26> ZDB-PUB-070212-14
- lbx2 (ladybird homeobox 2): (myofibril decreased thickness) WT + MO2-lbx2 ZDB-PUB-090217-39; (myofibril decreased length) WT + MO2-lbx2 ZDB-PUB-090217-39; (malformed) WT + MO1-lbx2 ZDB-PUB-090217-39
- dnajb6b (DnaJ heat shock protein family (Hsp40) member B6b): (detached from vertical myoseptum) WT + MO1-dnajb6b ZDB-PUB-120730-12
- gja2 (gap junction protein, alpha 2): (electrical conductivity) gja2<mi264/mi264> ZDB-PUB-111122-6; (electrical conductivity) gja2<mi264/mi264>; nkGCaMPHS4aTg; nkhspGFF28bEt ZDB-PUB-111122-6
- gli2a (GLI family zinc finger 2a): (mislocalised) WT + MO2-gli2a ZDB-PUB-110429-22; (absent) gli2a<ty119/ty119> ZDB-PUB-110429-22; (absent) gli2a<ty119/ty119> ZDB-PUB-010416-5
- prdm1a (PR domain containing 1a, with ZNF domain): (multinucleate) prdm1a<tp39/tp39> ZDB-PUB-080519-4; (absent) prdm1a<m805/m805> ZDB-PUB-150212-2; (muscle cell migration arrested) prdm1a<tp39/tp39>; i106Tg ZDB-PUB-180927-10
- cacna1ab (calcium voltage-gated channel subunit alpha1 Ab): (non-contractile) cacna1ab<tm154/tm154> ZDB-PUB-120412-3
- larp6a (La ribonucleoprotein 6, translational regulator a): (myofibril decreased amount) WT + MO1-larp6a + MO2-larp6a ZDB-PUB-090616-8; (Z disc malformed) WT + MO1-larp6a + MO2-larp6a ZDB-PUB-090616-8; (myofibril decreased diameter) WT + MO1-larp6a + MO2-larp6a ZDB-PUB-090616-8
- ttn.2 (titin, tandem duplicate 2): (myofibril damaged) ttn.2<xu064/xu064> ZDB-PUB-161113-4
- smo (smoothened, frizzled class receptor): (absent) smo<hi1640Tg/hi1640Tg> ZDB-PUB-090526-31; (absent) smo<b641/b641> (AB) ZDB-PUB-000505-14; (decreased size) smo<b641/b641> ZDB-PUB-080519-4; 9 more
- myo18ab (myosin XVIIIA b): (spatial pattern) WT + MO1-myo18ab ZDB-PUB-161110-16; (disorganized) WT + MO1-myo18ab ZDB-PUB-161110-16
- shha (sonic hedgehog signaling molecule a): (decreased amount) shha<tbx392/tbx392> ZDB-PUB-010705-7; (nucleus decreased amount) WT + MO1-shha ZDB-PUB-081001-3
- popdc2 (popeye domain cAMP effector 2): (disorganized) WT + MO1-popdc2 + MO2-popdc2 ZDB-PUB-120202-12; (undulate) WT + MO1-popdc2 + MO2-popdc2 ZDB-PUB-120202-12; (misaligned with slow muscle cell) WT + MO1-popdc2 + MO2-popdc2 ZDB-PUB-120202-12
- disp1 (dispatched RND transporter family member 1): (decreased amount) disp1<tf18b/tf18b>; i233Tg ZDB-PUB-110131-22
- cdh2 (cadherin 2, type 1, N-cadherin (neuronal)): (myofibril bent) cdh2<tm101/tm101> ZDB-PUB-031217-2; (myofibril elongated) cdh2<tm101/tm101> ZDB-PUB-031217-2
- grk3 (G protein-coupled receptor kinase 3): (nucleus decreased amount) WT + MO1-grk3 ZDB-PUB-081001-3; (decreased amount) grk3<i283/i283> ZDB-PUB-160427-5
- celsr1a (cadherin EGF LAG seven-pass G-type receptor 1a): (fibrotic) celsr1a<t31786/t31786> (TU) ZDB-PUB-200128-13; (decreased size) celsr1a<t31786/t31786> (TU) ZDB-PUB-200128-13; (has extra parts of type slow muscle cell mitochondrion) celsr1a<t31786/t31786> (TU) ZDB-PUB-200128-13; 2 more
- hel: (sarcomere absent) hel<tg287/tg287> ZDB-PUB-191024-6; (M band absent) hel<tg287/tg287> ZDB-PUB-191024-6
- kif7 (kinesin family member 7): (increased amount) kif7<i271/i271> ZDB-PUB-140213-12
- igf1ra (insulin like growth factor 1a receptor): (decreased amount) WT + MO1-igf1ra + MO2-igf1ra ZDB-PUB-060531-4
- prmt5 (protein arginine methyltransferase 5): (decreased amount) WT + MO1-prmt5 ZDB-PUB-111027-57
- popdc1 (popeye domain cAMP effector 1): (myofibril morphology) popdc1<icl1/icl1> (AB) ZDB-PUB-151208-1; (myofibril morphology) AB + MO3-popdc1 + MO4-popdc1 ZDB-PUB-151208-1
- las1l (LAS1 like ribosome biogenesis factor): (shortened) WT + MO2-las1l ZDB-PUB-140513-315; (disorganized) WT + MO2-las1l ZDB-PUB-140513-315
- carm1 (coactivator associated arginine methyltransferase 1): (mislocalised) WT + MO1-carm1 ZDB-PUB-111027-57
- unc45b (unc-45 myosin chaperone B): (myosin filament disorganized) unc45b<sb60/sb60> ZDB-PUB-070629-29; (myosin filament disorganized) WT + MO3-unc45b ZDB-PUB-070629-29; (sarcomere absent) unc45b<sb60/sb60> ZDB-PUB-191024-6; 2 more
- ryr1a (ryanodine receptor 1a (skeletal)): (decreased amount) WT + MO1-ryr1a + MO2-ryr1a ZDB-PUB-080826-31; (decreased amount) ryr1a<z42/z42> ZDB-PUB-190807-14
- smpx (small muscle protein X-linked): (disorganized) AB + MO2-smpx ZDB-PUB-210703-18; (disorganized) AB + MO1-smpx ZDB-PUB-210703-18
- park7 (parkinson protein 7): (increased distance slow muscle cell) park7<ub2000/ub2000> (AB/TU) ZDB-PUB-250109-181; (mitochondrion morphology) park7<ub2000/ub2000> (AB/TU) ZDB-PUB-250109-181; (mitochondrion degenerate) park7<ub2000/ub2000> (AB/TU) ZDB-PUB-250109-181; 1 more
- dmd (dystrophin): (detached from vertical myoseptum) WT + MO7-dmd ZDB-PUB-150529-2; (detached from myoseptum) dmd<ta222a/ta222a> ZDB-PUB-120807-39; (mitochondrion functionality) pku341Tg + MO2-dmd ZDB-PUB-150718-1; 2 more
- stac3 (SH3 and cysteine rich domain 3): (muscle contraction process quality) stac3<mi34/mi34> ZDB-PUB-130709-4; (decreased amount) i108Tg; pc10Tg + MO1-stac3 ZDB-PUB-121030-13; (morphology) i108Tg; pc10Tg + MO1-stac3 ZDB-PUB-121030-13; 1 more
- igf1rb (insulin like growth factor 1b receptor): (decreased amount) WT + MO1-igf1rb + MO2-igf1rb ZDB-PUB-060531-4
- lamb2 (laminin subunit beta 2): (retracted) lamb2<tm272a/tm272a> ZDB-PUB-090914-39
- jam2a (junctional adhesion molecule 2a): (nucleus decreased amount) jam2a<hu3319/hu3319>; fb121Tg; fb122Tg; i104Tg ZDB-PUB-200403-48
- arrb2b (arrestin, beta 2b): (decreased amount) WT + MO1-arrb2b ZDB-PUB-110613-39
- cacnb1 (calcium voltage-gated channel auxiliary subunit beta 1): (myofibril undulate) cacnb1<ts25/ts25> ZDB-PUB-160412-3; (myofibril disorganized) cacnb1<ts25/ts25> ZDB-PUB-160412-3; (myofibril increased length) cacnb1<ts25/ts25> ZDB-PUB-160412-3; 1 more
- gfpt1 (glutamine--fructose-6-phosphate transaminase 1): (morphology) WT + MO1-gfpt1 ZDB-PUB-110214-35
- mbnl2 (muscleblind-like splicing regulator 2): (decreased amount) WT + MO1-mbnl2 ZDB-PUB-110214-19
- ripply1 (ripply transcriptional repressor 1): (mislocalised) WT + MO1-ripply1 + MO4-tp53 ZDB-PUB-150301-4; (misaligned with slow muscle cell) ripply1<sud101/sud101> ZDB-PUB-180609-15; (muscle cell migration decreased occurrence) i106Tg + MO1-ripply1 ZDB-PUB-180927-10
- tm4sf5 (transmembrane 4 L six family member 5): (decreased amount) WT + MO1-tm4sf5 ZDB-PUB-140605-1; (spatial pattern) WT + MO1-tm4sf5 ZDB-PUB-140605-1; (morphology) WT + MO1-tm4sf5 ZDB-PUB-140605-1
- tbx6 (T-box transcription factor 6): (decreased amount) tbx6<sa38869/sa38869> ZDB-PUB-201002-172; (disorganized) tbx6<sa38869/sa38869> ZDB-PUB-201002-172; (mislocalised) tbx6<sa38869/sa38869> ZDB-PUB-201002-172; 4 more
- lama2 (laminin subunit alpha 2): (detached from myoseptum) lama2<teg15a/teg15a> ZDB-PUB-120807-39; (detached from myoseptum) lama2<teg15a/teg15a>; i108Tg ZDB-PUB-120807-39
- mtmr8 (myotubularin related protein 8): (morphology) WT + MO1-mtmr8 ZDB-PUB-090330-17
- spast (spastin): (endoplasmic reticulum flattened) spast<ula1/ula1> ZDB-PUB-200422-174
- tnpo1 (transportin 1): (morphology) AB + MO1-tnpo1 + MO2-tnpo1 ZDB-PUB-170805-1
- lurap1 (leucine rich adaptor protein 1): (disorganized) WT + MO1-lurap1 ZDB-PUB-161110-16; (spatial pattern) WT + MO1-lurap1 ZDB-PUB-161110-16
- hspb9l (heat shock protein, alpha-crystallin-related, b9-like): (myosin filament disorganized) WIK + MO1-hspb9l + MO5-tp53 ZDB-PUB-120110-7; (myosin filament disorganized) WIK + MO2-hspb9l + MO5-tp53 ZDB-PUB-120110-7
- tnnt2c (troponin T2c, cardiac): (myofibril undulate) WT + MO1-tnnt2c ZDB-PUB-110124-2; (sarcomere absent) WT + MO1-tnnt2c ZDB-PUB-110124-2; (myofibril decreased thickness) WT + MO1-tnnt2c ZDB-PUB-110124-2; 1 more
- sox6 (SRY-box transcription factor 6): (increased distribution) sox6<i291/i291>; i104Tg ZDB-PUB-150212-2
- hsp90aa1.1 (heat shock protein 90 alpha family class A member 1, tandem duplicate 1): (myosin filament disorganized) WT + MO2-hsp90aa1.1 ZDB-PUB-070629-29; (decreased amount) WT + CRISPR2-hsp90aa1.1 ZDB-PUB-180129-1; (sarcomere morphology) WT + CRISPR2-hsp90aa1.1 ZDB-PUB-180129-1; 4 more
- col15a1a (collagen, type XV, alpha 1a): (myofibril misaligned with slow muscle cell myofibril) WT + MO1-col15a1a ZDB-PUB-080306-3; (myofibril disorganized) WT + MO1-col15a1a ZDB-PUB-080306-3
- cdon (cell adhesion associated, oncogene regulated): (Wnt signaling pathway decreased occurrence) cdon<co1019/co1019>; st1002Tg ZDB-PUB-230701-32; (decreased amount) cdon<co1019/co1019> ZDB-PUB-230701-32
- cemip2 (cell migration inducing hyaluronidase 2): (detached from trunk musculature muscle tendon junction) cemip2<sk38/sk38> ZDB-PUB-160730-5; (detached from trunk musculature) cemip2<sk38/sk38> ZDB-PUB-160730-5
- arhgef28a (Rho guanine nucleotide exchange factor 28a): (disorganized) WT + MO1-arhgef28a ZDB-PUB-161110-16; (spatial pattern) WT + MO1-arhgef28a ZDB-PUB-161110-16
- naca (nascent polypeptide associated complex subunit alpha): (myofibril disorganized) WT + MO1-naca ZDB-PUB-090217-35
- pop: (quality) pop<p37cpej/p37cpej> (AB/TU) ZDB-PUB-060503-2
- chrne (cholinergic receptor, nicotinic, epsilon): (innervation disrupted) chrne<omc2/omc2> ZDB-PUB-200422-108
- gpc4 (glypican 4): (disorganized) gpc4<m119/m119> ZDB-PUB-070920-4; (decreased length) gpc4<m119/m119> ZDB-PUB-070920-4
- smyhc1 (slow myosin heavy chain 1): (sarcomere disorganized) smyhc1<mb17/mb17> ZDB-PUB-200110-5; (disorganized) smyhc1<stl584/stl584> ZDB-PUB-201006-8; (shape) smyhc1<stl584/stl584> ZDB-PUB-201006-8; 23 more
- dok7b (docking protein 7b): (curved) WT + MO2-dok7b ZDB-PUB-100223-5
- tpm3 (tropomyosin 3): (striated muscle myosin thick filament decreased length) WT + MO1-tpm3 ZDB-PUB-170905-7; (skeletal myofibril assembly decreased process quality) WT + CRISPR1-tpm3 ZDB-PUB-170905-7; (skeletal muscle myofibril decreased thickness) WT + CRISPR1-tpm3 ZDB-PUB-170905-7; 5 more
- ache (acetylcholinesterase (Yt blood group)): (myosin filament decreased amount) ache<sb55/sb55> ZDB-PUB-020107-3
- boc (BOC cell adhesion associated, oncogene regulated): (Wnt signaling pathway decreased occurrence) boc<co24/co24>; st1002Tg ZDB-PUB-230701-32; (decreased amount) boc<ty54z/ty54z> ZDB-PUB-101201-47
- qkia (QKI, KH domain containing, RNA binding a): (mislocalised) qkia<t31954/t31954> ZDB-PUB-110429-22; (skeletal myofibril assembly decreased process quality) qkia<t31954/t31954> ZDB-PUB-170905-7; (skeletal muscle myofibril decreased thickness) qkia<t31954/t31954> ZDB-PUB-170905-7; 1 more
- ryr1b (ryanodine receptor 1b (skeletal)): (sarcomere increased size) ryr1b<z43/z43> ZDB-PUB-190807-14
- mpv17 (mitochondrial inner membrane protein MPV17): (spatial pattern) mpv17<cig10b/cig10b> ZDB-PUB-210922-6; (disorganized) mpv17<cig10b/cig10b> ZDB-PUB-210922-6; (anatomical structure quality) mpv17<cig10b/cig10b> ZDB-PUB-210922-6
- ptch2 (patched 2): (increased amount) WT + MO1-ptch2 ZDB-PUB-030714-4; (mislocalised) WT + MO1-ptch2 ZDB-PUB-030714-4
- smad4a (SMAD family member 4a): (increased distribution) WT + MO6-smad4a ZDB-PUB-160802-5
- ilk (integrin linked kinase): (detached from myoseptum) ilk<hu801/hu801> ZDB-PUB-120807-39
- vangl2 (VANGL planar cell polarity protein 2): (decreased length) vangl2<m209/m209> ZDB-PUB-070920-4; (disorganized) vangl2<m209/m209> ZDB-PUB-070920-4
- dmrt2b (doublesex and mab-3 related transcription factor 2b): (decreased amount) WT + MO1-dmrt2b + MO2-dmrt2b ZDB-PUB-091005-5
- styxl2 (serine/threonine/tyrosine interacting like 2): (skeletal myofibril assembly process quality) styxl2<y241Et/y241Et> (TL) ZDB-PUB-131204-8; (striated muscle myosin thick filament disorganized) styxl2<y241Et/y241Et> (TL) ZDB-PUB-131204-8
- flncb (filamin C, gamma b (actin binding protein 280)): (myosin filament irregular spatial pattern) flncb<p1cpej/p1cpej> (AB/TU) ZDB-PUB-120702-19; (type III intermediate filament irregular spatial pattern) flncb<p1cpej/p1cpej> (AB/TU) ZDB-PUB-120702-19; (broken) WT + MO2-flncb ZDB-PUB-120702-19; 4 more
- sufu (suppressor of fused homolog (Drosophila)): (increased amount) WT + MO2-sufu ZDB-PUB-030714-4; (increased amount) WT + MO1-sufu ZDB-PUB-030714-4; (increased amount) WT + MO1-sufu ZDB-PUB-140213-12; 2 more
- tpcn2 (two pore segment channel 2): (decreased amount) AB + MO1-tpcn2 + MO4-tp53 ZDB-PUB-151219-5; (sarcomere morphology) WT + MO1-tpcn2 + MO4-tp53 ZDB-PUB-170410-9; (skeletal muscle myofibril disorganized) WT + MO2-tpcn2 + MO4-tp53 ZDB-PUB-170410-9; 14 more
- lamc3 (laminin subunit gamma 3): (increased distribution) nim5Tg + MO1-lamc3 + MO4-tp53 ZDB-PUB-180209-2
- chrnd (cholinergic receptor nicotinic delta subunit): (membrane potential) chrnd<tj19d/tj19d> ZDB-PUB-090310-23; (neuromuscular synaptic transmission decreased magnitude) chrnd<nia06/nia06> (AB/TU) ZDB-PUB-140801-1; (myosin complex decreased object quality) chrnd<sb13/sb13> (TU) ZDB-PUB-131119-31; 1 more
- mymk (myomaker, myoblast fusion factor): (nucleus decreased amount) mymk<oz17/oz17>; fb121Tg; fb122Tg; i104Tg ZDB-PUB-200403-48; (decreased volume) mymk<oz17/oz17>; fb121Tg; fb122Tg; i104Tg ZDB-PUB-200403-48; (decreased diameter) mymk<oz17/oz17>; fb121Tg; fb122Tg; i104Tg ZDB-PUB-200403-48; 1 more
- flnca (filamin C, gamma a (actin binding protein 280)): (type III intermediate filament irregular spatial pattern) WT + MO1-flnca ZDB-PUB-120702-19; (actin filament irregular spatial pattern) WT + MO1-flnca ZDB-PUB-120702-19; (non-functional) WT + MO1-flnca ZDB-PUB-120702-19; 1 more
- hhip (hedgehog interacting protein): (increased amount) AB + MO2-hhip + MO3-hhip ZDB-PUB-060616-49
- bag3 (BAG cochaperone 3): (broken) WT + MO4-bag3 ZDB-PUB-141003-4; (autophagosome increased amount) WT + MO4-bag3 ZDB-PUB-141003-4
- mybpc1 (myosin binding protein C1): (myofibril decreased size) WT + MO1-mybpc1 ZDB-PUB-130805-21; (myofibril disorganized) WT + MO1-mybpc1 ZDB-PUB-130805-21; (has fewer parts of type slow muscle cell myofibril) WT + MO1-mybpc1 ZDB-PUB-130805-21; 4 more
- ryr3 (ryanodine receptor 3): (decreased amount) WT + MO1-ryr3 ZDB-PUB-080826-31
- smyd1b (SET and MYND domain containing 1b): (skeletal muscle fiber development disrupted) smyd1b<sa15678/sa15678> ZDB-PUB-250109-165; (Z disc disorganized) WT + MO1-smyd1b ZDB-PUB-140402-1; (myosin filament decreased amount) smyd1b<sa15678/sa15678> ZDB-PUB-190301-7; 7 more
- dag1 (dystroglycan 1): (detached from myoseptum) dag1<hu3072/hu3072> ZDB-PUB-120807-39
- tnnt2d (troponin T2d, cardiac): (morphology) WT + MO1-tnnt2d ZDB-PUB-110124-2
- actn2b (actinin, alpha 2b): (decreased amount) AB + MO2-actn2b ZDB-PUB-120125-17; (decreased diameter) AB + MO2-actn2b ZDB-PUB-120125-17; (nucleus circular) AB + MO2-actn2b ZDB-PUB-120125-17; 1 more
- ift88 (intraflagellar transport 88 homolog): (decreased amount) WT + MO1-ift88 ZDB-PUB-110613-39
- mir214a (microRNA 214a): (decreased amount) WT + MO1-mir214a ZDB-PUB-070122-41; (disorganized) WT + MO1-mir214a ZDB-PUB-070122-41
- cdh15 (cadherin 15, type 1, M-cadherin (myotubule)): (myofibril bent) AB + MO1-cdh15 ZDB-PUB-031217-2; (myofibril elongated) AB + MO1-cdh15 ZDB-PUB-031217-2
- blzf1 (basic leucine zipper nuclear factor 1): (spatial pattern) WT + MO1-blzf1 ZDB-PUB-161110-16; (disorganized) WT + MO1-blzf1 ZDB-PUB-161110-16
- akap12b (A-kinase anchoring protein 12b): (mislocalised) i104Tg + MO5-akap12b ZDB-PUB-141224-13; (mislocalised) i104Tg + MO1-akap12b ZDB-PUB-141224-13
- mir30e-2 (microRNA 30e-2): (adaxial to somite) WT + MO2-mir30e-2 ZDB-PUB-130709-46; (increased amount) WT + MO2-mir30e-2 ZDB-PUB-130709-46
- cd38: (decreased amount) i280Tg + MO1-cd38 + MO4-tp53 ZDB-PUB-181118-20; (spatial pattern) i280Tg + MO1-cd38 + MO4-tp53 ZDB-PUB-181118-20; (calcium-mediated signaling decreased process quality) i280Tg + MO1-cd38 + MO4-tp53 ZDB-PUB-181118-20; 1 more
- tnnt1 (troponin T type 1 (skeletal, slow)): (sarcomere disorganized) WT + MO2-tnnt1 ZDB-PUB-200124-6; (Z disc increased thickness) WT + MO2-tnnt1 ZDB-PUB-200124-6
- lamb1a (laminin subunit beta 1a): (myosin filament disorganized) WT + MO1-lamb1a ZDB-PUB-081008-13
- lamc1 (laminin subunit gamma 1): (detached from slow muscle cell) lamc1<ti263a/ti263a> ZDB-PUB-160504-1; (degenerate) lamc1<ti263a/ti263a> ZDB-PUB-160504-1; (myosin filament disorganized) WT + MO3-lamc1 ZDB-PUB-081008-13
- ip6k2a (inositol hexakisphosphate kinase 2a): (decreased amount) WT + MO3-ip6k2a ZDB-PUB-101101-11; (malformed) WT + MO3-ip6k2a ZDB-PUB-101101-11
- drc4 (dynein regulatory complex subunit 4): (decreased amount) WT + MO1-drc4 ZDB-PUB-110613-39
